positive regulation of G1/S transition of mitotic cell cycle
Canis lupus familiaris, Gene Ontology annotations

Any signaling pathway that increases or activates a cell cycle cyclin-dependent protein kinase to modulate the switch from G1 phase to S phase of the mitotic cell cycle.

Identifier: GO:1900087
Synonyms: up regulation of G1/S transition of mitotic cell cycle; up-regulation of G1/S transition of mitotic cell cycle; upregulation of G1/S transition of mitotic cell cycle
Parent terms: is a positive regulation of mitotic cell cycle phase transition; is a positive regulation of cell cycle G1/S phase transition; is a regulation of G1/S transition of mitotic cell cycle
Regulates: positively regulates G1/S transition of mitotic cell cycle
Child terms with annotated genes: traversing start control point of mitotic cell cycle (1)
Aspect: biological process
Evidence codes: IBA biological aspect of ancestor; IEA electronic annotation

Genes annotated directly (1):
- RGCC (regulator of cell cycle): involved in, IBA; IEA

Genes annotated directly: involved in, IBA (4):
- CCND1 (cyclin D1)
- CCND3 (cyclin D3)
- CCNE1 (cyclin E1)
- CCNE2 (cyclin E2)

Genes annotated directly: involved in, IEA (15):
- FGF10 (fibroblast growth factor 10)
- RRM2 (ribonucleotide reductase regulatory subunit M2)
- SASS6 (SAS-6 centriolar assembly protein)
- EIF4G1 (eukaryotic translation initiation factor 4 gamma 1)
- RRM1 (ribonucleotide reductase catalytic subunit M1)
- ADAMTS1 (ADAM metallopeptidase with thrombospondin type 1 motif 1)
- RPTOR (regulatory associated protein of MTOR complex 1)
- LSM10 (LSM10, U7 small nuclear RNA associated)
- ANKRD17 (ankyrin repeat domain 17)
- KMT2E (lysine methyltransferase 2E (inactive))
- AIF1 (allograft inflammatory factor 1)
- MBLAC1 (metallo-beta-lactamase domain containing 1)
- CPSF3 (cleavage and polyadenylation specific factor 3)
- LSM11 (LSM11, U7 small nuclear RNA associated)
- STIL (STIL centriolar assembly protein)

Further genes annotated to more specific terms (1):
- MTBP (MDM2 binding protein)
